ORC5
Homo sapiens, Enrichr library BioPlex 2017

Set type: proteins that physically interact with the named protein or belong to its complex
Resource: http://bioplex.hms.harvard.edu/

Genes (11):
IL13RA2 APLNR CD70 VIPR2 LYPD3 DPEP1 SCN2B FAM234B C3AR1 TMEM171 LAMP2
